# dark foot pads

Organism: Mus musculus (genes given as human orthologs)
Source: Harmonizome dataset MPO Gene-Phenotype Associations
Set type: phenotype
Association: gene-phenotype associations from phenotyping studies of knockout mice
Measurement: association by various assays depending on phenotype

darker color of the foot pads due to excess pigment (Mammalian Phenotype Ontology, MP_0000575)

Genes (10):
KRT2, RPS20, RPL27A, MDM4, EGFR, GNA11, GNAQ, TP53, RPS19, MDM2

Link: http://www.informatics.jax.org/searches/Phat.cgi?id=MP:0000575
